# autosomal dominant nonsyndromic deafness 67

Organism: Homo sapiens
Source: Rat Genome Database disease ontology annotations
Evidence codes: IAGP association of genotype and phenotype; ISS sequence or structural similarity

An autosomal dominant nonsyndromic deafness that has material basis in mutation in the OSBPL2 gene on chromosome 20q13.

Genes annotated directly (1):
- OSBPL2 (oxysterol binding protein like 2): IAGP from ClinVar; IAGP from OMIM; IAGP from ClinVar PMID:24033266; 3 more

Identifier: DOID:0110588
Synonyms: autosomal dominant deafness 67; AUTOSOMAL DOMINANT NONSYNDROMIC HEARING LOSS 67; DFNA67; OSBPL2-related condition
Parent terms: is a autosomal dominant nonsyndromic deafness
